Organism: Mus musculus
Source: MSigDB 2026.2.Mm, Mammalian Phenotype Ontology

Members (49):
E330023G01Rik, Foxi3, Jag2, Anxa1, Dlx5, Cyp51, Bnc2, Rspo2, Tbx22, Prrx1, Ift140, Csrnp1, Ihh, Kcnj13, Alx1, Foxc2, Ece1, Tiparp, Msx1, Fgfr1, Foxf2, Vax1, Fgfr2, Eya1, Baz1b,
Prtg, Pax9, Fgfr3, Ednrb, Crkl, Sgpl1, Gli3, Tcof1, Zfp950, Ednra, Arid5b, Gsc, Memo1, Tmem107, Dph1, Irf6, Dlx2, Fuz, Mn1, Mnt, Pkdcc, Gli2, Schip1, Wdr19

Set: MP_ABNORMAL_PALATINE_BONE_MORPHOLOGY
any structural anomaly of either of two irregularly L-shaped bones located posterior to the maxilla that in part forms the back of the hard palate, part of the nasal cavity and part of the floor of the orbits
Exact source: MP:0005249
